NEK3
Homo sapiens, miEAA, miRTarBase mature

microRNAs (15):
- hsa-miR-7851-3p
- hsa-miR-8077
- hsa-miR-548ar-3p
- hsa-miR-875-3p
- hsa-miR-548e-3p
- hsa-miR-1911-5p
- hsa-miR-619-3p
- hsa-miR-5093
- hsa-miR-181b-5p
- hsa-miR-548f-3p
- hsa-miR-548a-3p
- hsa-miR-98-5p
- hsa-miR-5582-3p
- hsa-miR-203a-3p
- hsa-miR-548az-3p
